# GOBP_RNA_LOCALIZATION

Organism: Mus musculus
Source: MSigDB 2026.2.Mm, GO biological process

RNA localization

Members (148):
- Mettl3 (methyltransferase 3, N6-adenosine-methyltransferase complex catalytic subunit)
- Parn (poly(A)-specific ribonuclease (deadenylation nuclease))
- Caprin1 (cell cycle associated protein 1)
- Eif4a3l1 (eukaryotic translation initiation factor 4A3 like 1)
- Mrpl18 (mitochondrial ribosomal protein L18)
- Fyttd1 (forty-two-three domain containing 1)
- Nup107 (nucleoporin 107)
- Ckap5 (cytoskeleton associated protein 5)
- Pom121 (nuclear pore membrane protein 121)
- Mettl1 (methyltransferase 1, tRNA methylguanosine)
- Ythdc1 (YTH domain containing 1)
- Tomm20l (translocase of outer mitochondrial membrane 20-like)
- Ran (RAN, member RAS oncogene family)
- Ncbp2 (nuclear cap binding protein subunit 2)
- Nup160 (nucleoporin 160)
- Cct2 (chaperonin containing TCP1 subunit 2)
- Pnpt1 (polyribonucleotide nucleotidyltransferase 1)
- Magohb (mago homolog B, exon junction complex core component)
- Nup153 (nucleoporin 153)
- Kpnb1 (karyopherin subunit beta 1)
- Eif4a3 (eukaryotic translation initiation factor 4A3)
- A1cf (APOBEC1 complementation factor)
- Rftn1 (raftlin lipid raft linker 1)
- Rasl2-9 (RAS-like, family 2, locus 9)
- Peg10 (paternally expressed 10)
- Tgfbr2 (transforming growth factor, beta receptor II)
- Thoc2l (THO complex subunit 2-like)
- Nxf3 (nuclear RNA export factor 3)
- Stau1 (staufen double-stranded RNA binding protein 1)
- Ybx1 (Y box protein 1)
- Atr (ataxia telangiectasia and Rad3 related)
- Wnk1 (WNK lysine deficient protein kinase 1)
- Eif4e (eukaryotic translation initiation factor 4E)
- Rae1 (ribonucleic acid export 1)
- Fubp3 (far upstream element (FUSE) binding protein 3)
- Poldip3 (polymerase (DNA-directed), delta interacting protein 3)
- Ddx25 (DEAD box helicase 25)
- Phax (phosphorylated adaptor for RNA export)
- Ddx39b (DEAD box helicase 39b)
- Igf2bp1 (insulin-like growth factor 2 mRNA binding protein 1)
- Alyref2 (Aly/REF export factor 2)
- Mettl14 (methyltransferase 14, N6-adenosine-methyltransferase subunit)
- Thoc3 (THO complex 3)
- Nxt2 (nuclear transport factor 2-like export factor 2)
- Sarnp (SAP domain containing ribonucleoprotein)
- Ppp1r21 (protein phosphatase 1, regulatory subunit 21)
- Ddx19a (DEAD box helicase 19a)
- Nup88 (nucleoporin 88)
- Zfp385a (zinc finger protein 385A)
- Tst (thiosulfate sulfurtransferase, mitochondrial)
- Nop58 (NOP58 ribonucleoprotein)
- Pih1d1 (PIH1 domain containing 1)
- Gle1 (GLE1 RNA export mediator)
- Tomm20 (translocase of outer mitochondrial membrane 20)
- 1700017N19Rik
- Hnrnpa3 (heterogeneous nuclear ribonucleoprotein A3)
- Pom121l2 (POM121 transmembrane nucleoporin like 2)
- Nup85 (nucleoporin 85)
- Znhit6 (zinc finger, HIT type 6)
- Mcm3ap (minichromosome maintenance complex component 3 associated protein)
- Prpf6 (pre-mRNA splicing factor 6)
- Srsf3 (serine and arginine-rich splicing factor 3)
- Rbm33 (RNA binding motif protein 33)
- Nup133 (nucleoporin 133)
- Alyref (Aly/REF export factor)
- Pabpn1 (poly(A) binding protein, nuclear 1)
- Tcp1 (t-complex protein 1)
- Nxt1 (NTF2-related export protein 1)
- Cpsf6 (cleavage and polyadenylation specific factor 6)
- Ddx39a (DEAD box helicase 39a)
- Rbm8a (RNA binding motif protein 8a)
- Nup214 (nucleoporin 214)
- Snupn (snurportin 1)
- Fxr2 (FMR1 autosomal homolog 2)
- Cpeb1 (cytoplasmic polyadenylation element binding protein 1)
- Ncbp3 (nuclear cap binding subunit 3)
- Rbm15b (RNA binding motif protein 15B)
- Nup155 (nucleoporin 155)
- Arc (activity regulated cytoskeletal-associated protein)
- Ranbp2 (RAN binding protein 2)
- Thoc5 (THO complex 5)
- Cct4 (chaperonin containing TCP1 subunit 4)
- Atm (ataxia telangiectasia mutated)
- Eif4a3l2 (eukaryotic translation initiation factor 4A3 like 2)
- Sidt2 (SID1 transmembrane family, member 2)
- Dkc1 (dyskeratosis congenita 1, dyskerin)
- Thoc1 (THO complex 1)
- Sidt1 (SID1 transmembrane family, member 1)
- Thoc6 (THO complex 6)
- Kif5c (kinesin family member 5C)
- Dhx36 (DEAH-box helicase 36)
- Nsun2 (NOL1/NOP2/Sun domain family member 2)
- Hnrnpu (heterogeneous nuclear ribonucleoprotein U)
- Wrap53 (WD repeat containing, antisense to Trp53)
- Ncbp1 (nuclear cap binding protein subunit 1)
- Fxr1 (FMR1 autosomal homolog 1)
- Pum2 (pumilio RNA-binding family member 2)
- Nxf1 (nuclear RNA export factor 1)
- Xpo1 (exportin 1)
- Stau2 (staufen double-stranded RNA binding protein 2)
- Chtop (chromatin target of PRMT1)
- Alkbh5 (alkB homolog 5, RNA demethylase)
- Htt (huntingtin)
- Zfp36 (zinc finger protein 36)
- Mapt (microtubule-associated protein tau)
- Exosc10 (exosome component 10)
- Hnrnpab (heterogeneous nuclear ribonucleoprotein A/B)
- Pcid2 (PCI domain containing 2)
- Rftn2 (raftlin family member 2)
- Dcp2 (decapping mRNA 2)
- Nup62 (nucleoporin 62)
- 1700009N14Rik (RIKEN cDNA 1700009N14 gene)
- Borcs5 (BLOC-1 related complex subunit 5)
- Alyreffm3 (Aly/REF export factor family member 3)
- Casc3 (exon junction complex subunit)
- Nxf7 (nuclear RNA export factor 7)
- Xpo5 (exportin 5)
- Eny2 (ENY2 transcription and export complex 2 subunit)
- Hhex (hematopoietically expressed homeobox)
- Dhx9 (DExH-box helicase 9)
- Zfp36l1 (zinc finger protein 36, C3H type-like 1)
- Nrde2 (nrde-2 necessary for RNA interference, domain containing)
- Thoc2 (THO complex 2)
- Thoc7 (THO complex 7)
- Nup98 (nucleoporin 98)
- Nup93 (nucleoporin 93)
- Ssb (small RNA binding exonuclease protection factor La)
- Nup188 (nucleoporin 188)
- Magoh (mago homolog, exon junction complex core component)
- Xpot (exportin, tRNA (nuclear export receptor for tRNAs))
- Terf1 (telomeric repeat binding factor 1)
- Nxf2 (nuclear RNA export factor 2)
- Fbl (fibrillarin)
- Fmr1 (fragile X messenger ribonucleoprotein 1)
- Slbp (stem-loop binding protein)
- Hnrnpa2b1 (heterogeneous nuclear ribonucleoprotein A2/B1)
- Nup62cl (nucleoporin 62 C-terminal like)
- Alyreffm1 (Aly/REF export factor family member 1)
- Tpr (translocated promoter region, nuclear basket protein)
- Qki (quaking, KH domain containing RNA binding)
- Alyreffm10 (Aly/REF export factor family member 10)
- Yy1 (YY1 transcription factor)
- Setd2 (SET domain containing 2)
- Iws1 (IWS1, SUPT6 interacting protein)
- Khdrbs1 (KH domain containing, RNA binding, signal transduction associated 1)
- Zc3h11a (zinc finger CCCH type containing 11A)
- Sem1 (SEM1, 26S proteasome complex subunit)
- Akap8l (A kinase anchor protein 8-like)

Exact source: GO:0006403
